Organism: Homo sapiens
Source: Gene Ontology annotations
Aspect: biological process
Evidence codes: IEA electronic annotation; IMP mutant phenotype

Genes annotated directly (3):
- CEP120 (centrosomal protein 120): involved in, IEA
- CPAP (centrosome assembly and centriole elongation protein): involved in, IEA
- STX18 (syntaxin 18): involved in, IMP PMID:19401338

Further genes annotated to more specific terms (79):
ARHGAP35, ATG2A, ATG5, ATM, BBS4, BECN1, CAPRIN1, CCDC15, CCDC88A, CCP110, CEP135, CEP295, CHEK2, CNOT1, CNOT2, CNOT6, CNOT6L, CROCC, CUL3, DYNC1H1, ELAPOR1, ENTR1, FUZ, G3BP1, G3BP2,
GPSM2, GSK3B, HAP1, HTT, IFT20, IFT88, KCTD10, KCTD17, LRSAM1, MAPK15, MARK4, MNS1, MOAP1, NUMA1, NUP62, PAN2, PAN3, PDCD6IP, PIP4K2A, PIP4K2B, PIP4K2C, PLK4, POC1B, PPP1R35, RAB11FIP3,
RAB3GAP1, RAB3GAP2, RABL3, RALB, RBX1, SASS6, SAXO1, SDC1, SDC4, SDCBP, SEPTIN7, SEPTIN9, SH3GLB1, SNX18, SNX30, SNX4, SNX7, SPAG5, STIL, TAPT1, TMEM216, TRIM32, UBAP2L, USP33, VPS4B,
WDR45, WIPI1, WRAP73, ZMYND10

GO term: positive regulation of organelle assembly
Any process that activates or increases the frequency, rate or extent of organelle assembly.
Identifier: GO:1902117
Synonyms: up regulation of organelle assembly; up-regulation of organelle assembly; upregulation of organelle assembly
Parent terms: is a positive regulation of organelle organization; is a positive regulation of cellular component biogenesis; is a regulation of organelle assembly
Regulates: positively regulates organelle assembly
Child terms with annotated genes: positive regulation of cytoplasmic mRNA processing body assembly (6); positive regulation of cilium assembly (30); positive regulation of centriole replication (11); positive regulation of cytoplasmic stress granule assembly (6); positive regulation of extracellular exosome assembly (4); positive regulation of spindle assembly (8); positive regulation of autophagosome assembly (22)
